Organism: Bos taurus
Source: Gene Ontology annotations
Aspect: molecular function
Evidence codes: IBA biological aspect of ancestor; IEA electronic annotation

Genes annotated directly (4):
- HOMER1 (homer scaffold protein 1): enables, IEA; IBA
- HOMER2 (homer scaffold protein 2): enables, IEA
- HOMER3 (homer scaffold protein 3): enables, IEA; IBA
- VASP (vasodilator stimulated phosphoprotein): enables, IBA

Further genes annotated to more specific terms (1):
- NHERF1 (NHERF family PDZ scaffold protein 1)

GO term: G protein-coupled glutamate receptor binding
Binding to a G protein-coupled glutamate receptor (a metabotropic glutamate receptor).
Identifier: GO:0035256
Synonyms: G-protein coupled glutamate receptor binding; metabotropic glutamate receptor binding
Parent terms: is a G protein-coupled receptor binding; is a glutamate receptor binding
Child terms with annotated genes: type 2 metabotropic glutamate receptor binding (1); type 3 metabotropic glutamate receptor binding (1)
